transitional two stage B cell differentiation
Rattus norvegicus, Gene Ontology annotations

The process in which immature B cells from the bone marrow acquire the specialized features of T2 stage B cells in the spleen. T2 stage B cells express CD23 but not CD21.

Identifier: GO:0002334
Synonyms: T2 stage B cell differentiation; transitional two stage B lymphocyte differentiation; transitional two stage B-cell differentiation; transitional two stage B-lymphocyte differentiation
Parent terms: is a transitional stage B cell differentiation
Aspect: biological process
Evidence codes: ISO sequence orthology

Genes annotated directly (1):
- Traf3ip2 (Traf3 interacting protein 2): involved in, ISO
